Organism: Homo sapiens
Source: Enrichr library Rare Diseases AutoRIF Gene Lists
Set type: genes associated with a disease
Resource: https://amp.pharm.mssm.edu/geneshot/

Genes (202):
GOT2, RELA, ALB, ASL, DNMT1, SRSF1, ABCG8, ABCA1, MAL, MSC, RAN, CBL, PI16, MEN1, EHMT2, LARS1, CAD, CCL4, PGF, TGFB1, VWF, SUCLA2, ATRX, SCD, GFAP,
TTPA, LTBP2, MCEE, INS, CPT2, IDE, AHCY, AFP, APOE, CBLC, POMC, ACSF3, CSAD, ADO, HTT, MTRR, F2, IL10, MMACHC, RPE, TYR, UBC, MTHFR, COL1A1, FBN1,
NOS2, POLE, BAX, CDA, NUCLEOLIN, TTR, SERPINE1, SLC6A12, CASP3, LPO, FAH, HPRT1, ETFDH, ACE, AMT, EGFR, SPP1, APOC2, CA3, APOB, MFN2, G6PC1, CBLB, TNF, HCFC1,
ABO, SCX, MMP9, ACR, CIT, GAL, TAT, AGA, MAT1A, OPLAH, THAP11, APC, BCR, SOD1, PTS, NOTCH1, TNR, HP, ACADVL, SPR, ATF4, NF1, MGP, MMUT, BAD,
MMAA, VIT, CHAT, SLC19A2, FOLR1, CD320, PAH, PIP, ORM1, MARCO, FMO3, PRKN, GALE, C3, MMADHC, ADRA2A, PCCA, PCCB, INA, CYP7A1, ABCG5, CST3, HMOX1, TF, NPAT,
MADD, BHMT, TFPI, PON1, PEMT, SRY, ABCA4, CIC, LMBRD1, MMAB, CCR4, PALM, GAPDH, MNT, STRADA, OTC, MYB, CCL2, MGA, IL17C, CD46, MTR, CA2, ICAM1, FBN2,
ADRA2B, ANXA2, CA1, MCC, MAGEL2, ABR, MIP, ABCD4, NAGS, PGRMC1, F5, GLDC, TRIO, CLC, GSTP1, SLC22A5, ADAMTSL4, GSK3B, PML, VIP, UST, ADRB1, APOA1, GNMT, ERG,
ADAMTS13, FOLR2, TG, EGF, SREBF1, C2, POLL, ABCG1, CTNS, LDLR, KIT, GCSH, CTH, NR1H4, TIMP1, CBS, DNMT3A, G6PD, MST1R, DLD, RHO, SP1, ITCH, MVP, GOT1,
KRAS, SIRT1

Gene set: Homocystinuria
